GO term: endosome to plasma membrane protein transport
Species: Mus musculus
Database: Gene Ontology annotations
Description: The directed movement of proteins from the endosome to the plasma membrane in transport vesicles.
Identifier: GO:0099638
Parent terms: is a intracellular protein transport; is a endocytic recycling; is a establishment of protein localization to plasma membrane; is a protein localization to plasma membrane
Child terms with annotated genes: neurotransmitter receptor transport, endosome to plasma membrane (10)
Aspect: biological process
Evidence codes: IBA biological aspect of ancestor; IDA direct assay; IEA electronic annotation; IMP mutant phenotype; ISO sequence orthology; ISS sequence or structural similarity

Genes annotated directly (11):
- Atp6ap1 (ATPase, H+ transporting, lysosomal accessory protein 1): involved in, IMP (happens during ruffle organization) PMID:22467241
- Mfsd8 (major facilitator superfamily domain containing 8): acts upstream of or within, IMP (occurs in cerebellar granule cell precursor) PMID:30301600
- Rab7 (RAB7, member RAS oncogene family): involved in, ISS; ISO
- Scarb2 (scavenger receptor class B, member 2): acts upstream of or within, IMP PMID:16901941
- Snap23 (synaptosomal-associated protein 23): involved in, ISS; IEA; ISO
- Snx27 (sorting nexin family member 27): involved in, ISO
- Sorl1 (sortilin-related receptor, LDLR class A repeats-containing): involved in, IDA (part of insulin receptor recycling) PMID:27322061
- Stx11 (syntaxin 11): involved in, IMP PMID:30811271; IMP PMID:38198890
- Trarg1 (trafficking regulator of GLUT4 (SLC2A4) 1): acts upstream of or within, IMP PMID:26629404 | involved in, IDA PMID:26240143; IBA
- Vps35 (VPS35 retromer complex component): involved in, IBA
- Washc1 (WASH complex subunit 1): acts upstream of or within, IDA (has input Ldlr) PMID:26965651; IMP (has input Ldlr) PMID:26965651

Further genes annotated to more specific terms (9):
Grip1, Grip2, Lrrc7, Myo5b, Nsg1, Rab11a, Rab8a, Scrib, Vamp4
